Organism: Macaca mulatta
Source: Gene Ontology annotations
Aspect: molecular function
Evidence codes: IBA biological aspect of ancestor; IEA electronic annotation

Genes annotated directly (1):
- GFUS: enables, IBA; IEA

GO term: GDP-L-fucose synthase activity
Catalysis of the reaction: GDP-L-fucose + NAD+ = GDP-4-dehydro-6-deoxy-D-mannose + NADH + H+.
Identifier: GO:0050577
Parent terms: is a oxidoreductase activity, acting on the CH-OH group of donors, NAD or NADP as acceptor
